# positive regulation of protein kinase activity

Organism: Mus musculus
Source: Gene Ontology annotations
Aspect: biological process
Evidence codes: IDA direct assay; IGI genetic interaction; IMP mutant phenotype; ISO sequence orthology; ISS sequence or structural similarity

Any process that activates or increases the frequency, rate or extent of protein kinase activity.

Genes annotated directly (29):
- Agap2 (ArfGAP with GTPase domain, ankyrin repeat and PH domain 2): acts upstream of or within, ISO
- Axin1 (axin 1): involved in, IDA PMID:15526030; ISO
- Cdc25b (cell division cycle 25B): acts upstream of or within, IMP (positively regulates protein kinase activity) PMID:11912493
- Cdk5 (cyclin dependent kinase 5): acts upstream of or within, IMP (positively regulates protein kinase activity; has input Erbb2) PMID:16203963
- Cdk5r1 (cyclin dependent kinase 5, regulatory subunit 1): acts upstream of or within, IGI with Cdk5r2 PMID:11517264
- Cdk5r2 (cyclin dependent kinase 5, regulatory subunit 2): acts upstream of or within, IGI with Cdk5r1 PMID:11517264
- Cdkn1a (cyclin dependent kinase inhibitor 1A): acts upstream of or within, ISO PMID:22869755
- Cenpe (centromere protein E): involved in, IDA PMID:12925705; ISO
- Csf1 (colony stimulating factor 1 (macrophage)): acts upstream of or within, IGI with Nf1 (positively regulates protein kinase activity; has input Akt1) PMID:17053831
- Dab1 (disabled 1): acts upstream of or within, IGI with Reln (positively regulates protein kinase activity) PMID:12526740
- Epo (erythropoietin): involved in, IDA PMID:21095239
- Gas6 (growth arrest specific 6): involved in, ISS (has input UniProtKB:P30530); ISO
- Gprc5b (G protein-coupled receptor, family C, group 5, member B): acts upstream of or within, IMP (has input Fyn) PMID:23169819
- Lrp8 (low density lipoprotein receptor-related protein 8, apolipoprotein e receptor): acts upstream of or within, IGI with Reln (positively regulates protein kinase activity) PMID:12526740; IGI with Vldlr (positively regulates protein kinase activity) PMID:12526740
- Mtor (mechanistic target of rapamycin kinase): acts upstream of or within, ISO PMID:31915252
- Npm1 (nucleophosmin 1): acts upstream of or within, IDA PMID:17015463
- Nrg1 (neuregulin 1): acts upstream of or within, IDA PMID:10597237; IDA PMID:7816098
- Pik3ca (phosphatidylinositol-4,5-bisphosphate 3-kinase catalytic subunit alpha): acts upstream of or within, ISO (has input Akt1) PMID:31915252
- Psen1 (presenilin 1): acts upstream of or within, IDA PMID:15192701
- Pxn (paxillin): acts upstream of or within, IMP (positively regulates protein kinase activity; has input Ptk2) PMID:23658024
- Rapgef2 (Rap guanine nucleotide exchange factor (GEF) 2): involved in, IDA PMID:23800469; ISS; ISO
- Rassf2 (Ras association (RalGDS/AF-6) domain family member 2): acts upstream of or within, ISO PMID:19962960
- Reln (reelin): acts upstream of or within, IDA (positively regulates protein kinase activity) PMID:12526740; IGI with Dab1 (positively regulates protein kinase activity) PMID:12526740; IGI with Lrp8 (positively regulates protein kinase activity) PMID:12526740; IGI with Vldlr (positively regulates protein kinase activity) PMID:12526740
- Spdya (speedy/RINGO cell cycle regulator family, member A): involved in, IDA PMID:28031483
- Tsacc (TSSK6 activating co-chaperone): acts upstream of or within, ISO
- Vegfc (vascular endothelial growth factor C): involved in, IDA PMID:26934950
- Vldlr (very low density lipoprotein receptor): acts upstream of or within, IGI with Reln (positively regulates protein kinase activity) PMID:12526740; IGI with Lrp8 (positively regulates protein kinase activity) PMID:12526740
- Wdr24 (WD repeat domain 24): acts upstream of or within, IMP (has input PR:000049942; has output PR:000049940) PMID:31915252
- Wdr59 (WD repeat domain 59): acts upstream of or within, ISO (has input PR:000049942; has output PR:000049940) PMID:31915252

Genes annotated directly: involved in, ISO (11):
Daxx, Sdc4, Map2k3, Snx9, Axin2, Adipoq, Dag1, Mmd, Camkk1, Mmd2, Ccnb1

Genes annotated directly: involved in, ISS; ISO (11):
- Adcyap1 (adenylate cyclase activating polypeptide 1)
- Als2 (alsin Rho guanine nucleotide exchange factor)
- Cacul1 (CDK2 associated, cullin domain 1)
- Ddr2 (discoidin domain receptor family, member 2)
- Ereg (epiregulin)
- Jtb (jumping translocation breakpoint)
- Mrnip (MRN complex interacting protein)
- Ptk2b (PTK2 protein tyrosine kinase 2 beta)
- Rap1a (Rap1a member of RAS oncogene family)
- Tab2 (TGF-beta activated kinase 1/MAP3K7 binding protein 2)
- Traf4 (TNF receptor associated factor 4)

Further genes annotated to more specific terms (169):
Abi1 Abi2 Abi3 Adcy10 Adcy8 Adnp Ager Agt Agtr1a Ajuba Akap13 Angpt1 Arhgef5 C1qtnf9 Cab39 Calca Camkk2 Capzb Card10 Cass4 Ccdc88a Ccny Cdc6 Cdk5rap1 Cdkn1b
Ceacam1 Cemip Chrna3 Chrna7 Cib1 Cops8 Cripto Csf1r Csk Cxcr2 Dlg1 Dok7 Drd2 Dvl2 Ect2 Egf Erbb2 Etaa1 Ezh2 Fcer1a Fgd2 Fgd4 Fgf1 Fgf18 Fgf2
Fgfr1 Flt1 Fzd4 Fzd5 Fzd8 Gab1 Ghr Gpr39 Higd1a Hmga2 Hnf1a Hsp90ab1 Hsph1 Htr2a Igf1 Ighe Igtp Il1b Il1rn Il3 Ilk Ip6k2 Iqgap1 Irgm1 Irgm2
Itgb1bp1 Jak2 Kif14 Kit Kitl Kras Lep Lilra5 Ltf Maged1 Magi3 Map2k1 Map2k2 Map2k6 Map3k1 Map3k10 Map3k11 Map3k4 Map3k5 Map3k7 Map4k2 Mapk8ip3 Mst1r Mt3 Nedd9
Nek10 Notch2 Nox4 P2rx7 Pdcd10 Pdgfb Pdgfc Pdgfrb Pibf1 Pik3cg Pik3r5 Pik3r6 Pim1 Ppia Ppp2r3c Prkcd Prkcz Prl3d1 Prlr Psmd10 Ptprc Rasgrp1 Rhoa Ripk1 Ripk3
Ror2 Sash1 Sesn2 Sez6 Sez6l Sez6l2 Sirt1 Slc11a1 Slc1a1 Spatc1l Spdye4a Src Srcin1 Stil Stk11 Stox1 Strada Stradb Syap1 Syk Tab1 Taok3 Tcl1 Tead1 Tiam1
Tirap Tlr1 Tlr4 Tlr6 Tm9sf5 Tnf Tom1l1 Tpd52l1 Tpx2 Traf2 Traf6 Ucn Unc119 Vangl2 Wnk4 Wnt3a Wnt5a Zeb2 Zfp91

Identifier: GO:0045860
Synonyms: up regulation of protein kinase activity; up-regulation of protein kinase activity; upregulation of protein kinase activity
Parent terms: is a positive regulation of protein phosphorylation; is a positive regulation of kinase activity; is a regulation of protein kinase activity
Child terms with annotated genes: activation of protein kinase activity (60); positive regulation of protein tyrosine kinase activity (15); positive regulation of protein serine/threonine kinase activity (104); positive regulation of cyclin-dependent protein kinase activity (10)
